Organism: Caenorhabditis elegans
Source: WormEnrichr library GO Biological Process GeneRIF Predicted zscore
Set type: genes predicted for the term from their co-expression with genes already linked to it

Genes (200):
aat-5, abts-3, aex-3, amt-3, arcp-1, atln-2, B0198.3, bam-2, bug-1, C03H5.6, C26D10.6, cab-1, camt-1, ccb-1, cdka-1, cest-19, cfi-1, cha-1, che-12, ckr-2, cla-1, clh-2, clip-1, cpna-5, daf-5,
dgk-1, dgk-3, dgk-5, DH11.5, dlk-1, dmsr-1, dmsr-8, dop-2, dop-5, dyn-1, eat-4, egl-10, egl-19, egl-2, egl-8, exc-7, exp-2, F10E7.9, F20D6.8, F21D12.3, F28E10.1, F32B5.7, F54G2.1, fmil-1, frm-3,
frm-8, gar-1, gar-2, gbb-1, gbb-2, gfrl-1, glb-24, glc-3, gpa-7, gpb-1, gpcp-1, grk-2, H10E21.5, H11E01.3, hda-4, hif-1, hlh-30, ida-1, ilcr-1, inx-1, jac-1, jip-1, jnk-1, jph-1, K05F1.6,
K09F5.6, kcc-2, kcnl-1, kcnl-3, kin-1, klp-4, kvs-3, lad-2, lev-10, lgc-39, lgc-56, lin-14, lin-59, M02E1.1, M03C11.1, madd-2, madd-4, marc-5, max-1, mec-1, mfsd-6, mgl-2, mgl-3, mig-39, miz-1,
mpz-1, nca-2, ncx-4, nep-11, nep-21, nep-26, nhr-1, nhr-157, nlg-1, nlp-14, nlr-1, nrsn-1, nrx-1, nssp-70, olrn-1, pde-1, pde-3, pde-4, pdfr-1, pghm-1, pitp-1, plc-1, pll-1, plx-2, prhg-1,
ptl-1, ptp-1, ptp-3, qui-1, rab-3, rbf-1, rgs-6, rhgf-1, rig-3, rimb-1, rpm-1, rpy-1, sad-1, scd-2, seb-3, sipa-1, slo-1, sma-9, snt-4, sul-2, syd-1, syg-1, T12A7.2, T13H5.1, T28D6.4,
T28D6.5, tag-180, tax-6, tba-5, tbc-16, tbc-8, tmc-1, tom-1, tpa-1, trk-1, trp-2, twk-2, tyra-3, ubc-17, unc-1, unc-10, unc-103, unc-104, unc-13, unc-14, unc-16, unc-18, unc-2, unc-31, unc-36,
unc-41, unc-43, unc-44, unc-53, unc-64, unc-7, unc-70, unc-73, unc-77, unc-79, unc-80, unc-9, W03G11.4, W05H12.1, wdfy-3, xbx-5, Y43F8C.3, Y54G2A.26, Y64G10A.7, zag-1, ZC581.9, zfh-2, zfp-1, ZK265.7, zoo-1

Set: negative regulation of signaling (GO:0023057)
